Curated gene-disease associations, DisGeNET
Organism: Homo sapiens
Each line gives the genes, then the name.

GJB4 -> ERYTHROKERATODERMIA VARIABILIS ET PROGRESSIVA 2
GJA1 -> ERYTHROKERATODERMIA VARIABILIS ET PROGRESSIVA 3
KDSR -> ERYTHROKERATODERMIA VARIABILIS ET PROGRESSIVA 4
ERBB3 -> ERYTHROLEUKEMIA, FAMILIAL, SUSCEPTIBILITY TO
ESR1 -> ESTROGEN RESISTANCE
HSPA9 -> EVEN-PLUS SYNDROME
SLC25A32 -> EXERCISE INTOLERANCE, RIBOFLAVIN-RESPONSIVE
EXT2 -> EXOSTOSES, MULTIPLE, TYPE II
SELENBP1 -> EXTRAORAL HALITOSIS DUE TO METHANETHIOL OXIDASE DEFICIENCY
EVR3 -> EXUDATIVE VITREORETINOPATHY 3
LRP5 -> EXUDATIVE VITREORETINOPATHY 4 (disorder)
ZNF408 -> EXUDATIVE VITREORETINOPATHY 6
CTNNB1 -> EXUDATIVE VITREORETINOPATHY 7
SLC26A2 -> Ear Diseases
SCN1A, SCN9A -> Early Infantile Epileptic Encephalopathy 6
SLC25A22, SIK1 -> Early myoclonic encephalopathy
NDUFS1, DNMT3B, SOX10 -> Early onset schizophrenia
TOR1A -> Early onset torsion dystonia
GRIN2A -> Early-onset epileptic encephalopathy and intellectual disability due to GRIN2A mutation
UTS2 -> Eating Disorders
MYH7 -> Ebstein Anomaly
CYLD -> Eccrine dermal cylindroma
ALB, HBB, TF -> Echinococcosis
EXOC3L2 -> Echogenic kidneys
EDAR, EDARADD -> Ectodermal Dysplasia 3, Anhidrotic
NFKBIA -> Ectodermal Dysplasia, Anhidrotic, With T-Cell Immunodeficiency, Autosomal Dominant
IKBKG -> Ectodermal Dysplasia, Anhidrotic, with Immunodeficiency, Osteopetrosis, and Lymphedema
EDAR, EDARADD, WNT10A -> Ectodermal Dysplasia, Hypohidrotic, Autosomal Recessive
KRT85, HOXC13, KRT74 -> Ectodermal Dysplasia, Pure Hair-Nail Type
TERC -> Ectodermal dysplasia adrenal cyst
CDH3 -> Ectodermal dysplasia, ectrodactyly, and macular dystrophy
IKBKG, NFKBIA -> Ectodermal dysplasia, hypohidrotic, with immune deficiency
PKP1, DSP -> Ectodermal dysplasia/ skin fragility syndrome
FBN1, ADAMTSL4 -> Ectopia Lentis
ADAMTSL4 -> Ectopia Lentis with Ectopia of Pupil
ADAMTSL4 -> Ectopia Lentis, Isolated, Autosomal Recessive
ASPH -> Ectopia Lentis, Spontaneous Filtering Blebs, and Craniofacial Dysmorphism
FBN1, ADAMTSL4 -> Ectopia lentis isolated
CRISP3 -> Ectopic Pregnancy
OTX2 -> Ectopic posterior pituitary
